Organism: Rattus norvegicus
Source: miEAA, GO Annotations indirect mature

microRNAs (13):
rno-let-7a-5p rno-let-7b-5p rno-let-7c-5p rno-let-7d-3p rno-let-7i-5p rno-miR-129-5p rno-miR-138-5p rno-miR-185-5p rno-miR-223-3p rno-miR-320-3p rno-miR-378a-5p rno-miR-382-5p rno-miR-92a-3p

microRNA set: intermediate filament organization (GO:0045109)
